# aconitate hydratase activity (GO:0003994)

Organism: Homo sapiens
Source: miEAA, GO Annotations indirect mature

microRNAs (91):
hsa-miR-1179 hsa-miR-1228-3p hsa-miR-1247-3p hsa-miR-1283 hsa-miR-129-5p hsa-miR-1292-3p hsa-miR-151a-3p hsa-miR-1827 hsa-miR-188-5p hsa-miR-1910-3p hsa-miR-1914-5p hsa-miR-1976 hsa-miR-208a-5p hsa-miR-208b-5p hsa-miR-21-5p hsa-miR-25-5p hsa-miR-30a-5p hsa-miR-30b-5p hsa-miR-30c-5p hsa-miR-30d-5p hsa-miR-30e-5p hsa-miR-331-3p hsa-miR-342-3p hsa-miR-345-3p hsa-miR-3612
hsa-miR-3675-3p hsa-miR-377-5p hsa-miR-383-3p hsa-miR-3929 hsa-miR-4279 hsa-miR-4443 hsa-miR-4478 hsa-miR-4503 hsa-miR-4521 hsa-miR-455-3p hsa-miR-4649-3p hsa-miR-4684-5p hsa-miR-4722-3p hsa-miR-4722-5p hsa-miR-4735-5p hsa-miR-4752 hsa-miR-4768-3p hsa-miR-4775 hsa-miR-4780 hsa-miR-520g-5p hsa-miR-541-5p hsa-miR-548ag hsa-miR-548ai hsa-miR-548ba hsa-miR-556-5p
hsa-miR-5571-5p hsa-miR-5580-3p hsa-miR-5582-3p hsa-miR-570-5p hsa-miR-590-3p hsa-miR-6069 hsa-miR-6086 hsa-miR-615-3p hsa-miR-623 hsa-miR-6499-3p hsa-miR-650 hsa-miR-6500-3p hsa-miR-6511a-5p hsa-miR-6516-5p hsa-miR-658 hsa-miR-660-3p hsa-miR-665 hsa-miR-6727-3p hsa-miR-6747-3p hsa-miR-6771-3p hsa-miR-6780b-3p hsa-miR-6791-3p hsa-miR-6792-5p hsa-miR-6801-3p hsa-miR-6807-5p
hsa-miR-6808-5p hsa-miR-6810-3p hsa-miR-6829-3p hsa-miR-6833-5p hsa-miR-6841-3p hsa-miR-6858-3p hsa-miR-6866-3p hsa-miR-6866-5p hsa-miR-6893-5p hsa-miR-7160-5p hsa-miR-7702 hsa-miR-7847-3p hsa-miR-7977 hsa-miR-8055 hsa-miR-9-5p hsa-miR-940
